ribonucleoprotein complex binding
Homo sapiens, Harmonizome dataset GO Molecular Function Annotations 2015

Interacting selectively and non-covalently with any complex of RNA and protein. (Gene Ontology, GO_0043021)

Link: http://amigo.geneontology.org/amigo/term/GO:0043021
Set type: molecular function

Genes (66):
- CPEB2 (cytoplasmic polyadenylation element binding protein 2)
- EIF2A (eukaryotic translation initiation factor 2A)
- MTIF3 (mitochondrial translational initiation factor 3)
- PRPF31 (pre-mRNA processing factor 31)
- OXA1L (OXA1L mitochondrial inner membrane insertase)
- PIM1 (Pim-1 proto-oncogene, serine/threonine kinase)
- IFIH1 (interferon induced with helicase C domain 1)
- ERI1 (exoribonuclease 1)
- SRP54 (signal recognition particle 54)
- PPIH (peptidylprolyl isomerase H)
- PYM1 (PYM1 exon junction complex associated factor)
- NME1 (NME/NM23 nucleoside diphosphate kinase 1)
- EIF5A (eukaryotic translation initiation factor 5A)
- PHF6 (PHD finger protein 6)
- CD2BP2 (CD2 cytoplasmic tail binding protein 2)
- EIF3K (eukaryotic translation initiation factor 3 subunit K)
- RICTOR (RPTOR independent companion of MTOR complex 2)
- C1QBP (complement C1q binding protein)
- RBM3 (RNA binding motif protein 3)
- EIF2S1 (eukaryotic translation initiation factor 2 subunit alpha)
- ETF1 (eukaryotic translation termination factor 1)
- RNF135 (ring finger protein 135)
- SRP72 (signal recognition particle 72)
- IGHMBP2 (immunoglobulin mu DNA binding protein 2)
- OLA1 (Obg like ATPase 1)
- ITCH (itchy E3 ubiquitin protein ligase)
- YBX2 (Y-box binding protein 2)
- PQBP1 (polyglutamine binding protein 1)
- RPSA (ribosomal protein SA)
- SEC61A2 (SEC61 translocon subunit alpha 2)
- EIF5A2 (eukaryotic translation initiation factor 5A2)
- PTCD3 (pentatricopeptide repeat domain 3)
- TIMM50 (translocase of inner mitochondrial membrane 50)
- PRMT5 (protein arginine methyltransferase 5)
- NMD3 (NMD3 ribosome export adaptor)
- BOP1 (BOP1 ribosomal biogenesis factor)
- SRP68 (signal recognition particle 68)
- MTIF2 (mitochondrial translational initiation factor 2)
- PES1 (pescadillo ribosomal biogenesis factor 1)
- EFL1 (elongation factor like GTPase 1)
- MALSU1 (mitochondrial assembly of ribosomal large subunit 1)
- UHMK1 (U2AF homology motif kinase 1)
- PRPF6 (pre-mRNA processing factor 6)
- SECISBP2 (SECIS binding protein 2)
- MTOR (mechanistic target of rapamycin kinase)
- SBDS (SBDS ribosome maturation factor)
- PRMT7 (protein arginine methyltransferase 7)
- GUF1 (GTP binding elongation factor GUF1)
- EIF6 (eukaryotic translation initiation factor 6)
- EIF5AL1 (eukaryotic translation initiation factor 5A like 1)
- EEFSEC (eukaryotic elongation factor, selenocysteine-tRNA specific)
- DDX3X (DEAD-box helicase 3 X-linked)
- WDR12 (WD repeat domain 12)
- SEC61A1 (SEC61 translocon subunit alpha 1)
- NPM1 (nucleophosmin 1)
- NAA10 (N-alpha-acetyltransferase 10, NatA catalytic subunit)
- RPN2 (ribophorin II)
- SRP9 (signal recognition particle 9)
- ERAL1 (Era like 12S mitochondrial rRNA chaperone 1)
- BAG6 (BAG cochaperone 6)
- NAA16 (N-alpha-acetyltransferase 16, NatA auxiliary subunit)
- PPP1CA (protein phosphatase 1 catalytic subunit alpha)
- NAA15 (N-alpha-acetyltransferase 15, NatA auxiliary subunit)
- HSPA5 (heat shock protein family A (Hsp70) member 5)
- SRPRA (SRP receptor subunit alpha)
- DHX29 (DExH-box helicase 29)
